# Kleefstra syndrome 2

Organism: Danio rerio
Source: Alliance of Genome Resources disease annotations
Evidence codes: IEA electronic annotation

A Kleefstra syndrome that is characterized by delayed psychomotor development, variable intellectual disability, and mild dysmorphic features and has material basis in heterozygous mutation in the KMT2C gene on chromosome 7q36.

Associated genes (3):
- kmt2ca (lysine methyltransferase 2Ca): implicated via orthology, IEA based on KMT2C (Hsa)
- kmt2cb (lysine methyltransferase 2Cb): implicated via orthology, IEA based on KMT2C (Hsa)
- kmt2d (lysine methyltransferase 2D): implicated via orthology, IEA based on trr (Dme)

Identifier: DOID:0080598
Synonyms: KLEFS2; KMT2C-RELATED CONDITION; KMT2C-RELATED DISORDERS; KMT2C-RELATED NDD
Parent terms: is a autosomal dominant disease; is a Kleefstra syndrome; is a Musculoskeletal Abnormalities
